Disease: cataract 23
Species: Rattus norvegicus
Database: Rat Genome Database disease ontology annotations
Description: A cataract that has material basis in heterozygous mutation in the crystallin beta-A4 gene (CRYBA4) on chromosome 22q12.
Identifier: DOID:0110271
Synonyms: cataract 23, multiple types; cataract 23, multiple types, with or without microcornea; CTRCT23; lamellar cataract 23
Parent terms: is a cataract
Evidence codes: ISO sequence orthology

Genes annotated directly (1):
- Cryba4 (crystallin, beta A4): ISO from OMIM; ISO from ClinVar PMID:16199547
